Gene set: MP:0000416 sparse hair
Species: Mus musculus
Database: Enrichr library MGI Mammalian Phenotype 2017
Set type: genes associated with a phenotype

Genes (74):
- Acd (adrenocortical dysplasia)
- Acer1 (alkaline ceramidase 1)
- Aifm1 (apoptosis-inducing factor, mitochondrion-associated 1)
- Ass1 (argininosuccinate synthetase 1)
- B4galt1 (UDP-Gal:betaGlcNAc beta 1,4- galactosyltransferase, polypeptide 1)
- Bcat2 (branched chain aminotransferase 2, mitochondrial)
- C8ORF44-SGK3
- Clcn1 (chloride channel, voltage-sensitive 1)
- Clps (colipase, pancreatic)
- Col17a1 (collagen, type XVII, alpha 1)
- Cst6 (cystatin E/M)
- Ctc1 (CTS telomere maintenance complex component 1)
- CTSV
- Cux1 (cut-like homeobox 1)
- Degs1 (delta 4-desaturase, sphingolipid 1)
- Dgat1 (diacylglycerol O-acyltransferase 1)
- Dsg3 (desmoglein 3)
- Dsg4 (desmoglein 4)
- Dsp (desmoplakin)
- Eda (ectodysplasin-A)
- Edar (ectodysplasin-A receptor)
- Edaradd (EDAR associated via death domain)
- Egfr (epidermal growth factor receptor)
- Ehbp1l1 (EH domain binding protein 1-like 1)
- Elovl3 (ELOVL fatty acid elongase 3)
- Ercc2 (excision repair cross-complementing rodent repair deficiency, complementation group 2)
- Foxe1 (forkhead box E1)
- Frem2 (Fras1 related extracellular matrix protein 2)
- Grhl1 (grainyhead like transcription factor 1)
- Gsdma3 (gasdermin A3)
- Hoxc13 (homeobox C13)
- Hr (Hr, lysine demethylase and nuclear receptor corepressor)
- Idua (iduronidase, alpha-L)
- Ikbkg (inhibitor of kappaB kinase gamma)
- Inhba (inhibin beta-A)
- Itpkb (inositol 1,4,5-trisphosphate 3-kinase B)
- Itpr3 (inositol 1,4,5-triphosphate receptor 3)
- Kl (klotho)
- Ksr1 (kinase suppressor of ras 1)
- Lbr (lamin B receptor)
- Lmna (lamin A)
- Lrp6 (low density lipoprotein receptor-related protein 6)
- Mcm2 (minichromosome maintenance complex component 2)
- Mthfr (methylenetetrahydrofolate reductase)
- Nags (N-acetylglutamate synthase)
- Ndufs4 (NADH:ubiquinone oxidoreductase core subunit S4)
- Nek1 (NIMA (never in mitosis gene a)-related expressed kinase 1)
- Otc (ornithine transcarbamylase)
- Pdx1 (pancreatic and duodenal homeobox 1)
- Pkp3 (plakophilin 3)
- Pld4 (phospholipase D family member 4)
- Ppp1r13l (protein phosphatase 1, regulatory subunit 13 like)
- Prss8 (serine protease 8 (prostasin))
- Rasal2 (RAS protein activator like 2)
- Runx3 (runt related transcription factor 3)
- Scd1 (stearoyl-Coenzyme A desaturase 1)
- Scg5 (secretogranin V)
- Sfn (stratifin)
- Slc27a4 (solute carrier family 27 (fatty acid transporter), member 4)
- Slc5a7 (solute carrier family 5 (choline transporter), member 7)
- Slu7 (SLU7 splicing factor homolog (S. cerevisiae))
- Sox18 (SRY (sex determining region Y)-box 18)
- Spink1 (serine peptidase inhibitor, Kazal type 1)
- Stat5b (signal transducer and activator of transcription 5B)
- Tal1 (T cell acute lymphocytic leukemia 1)
- Tbk1 (TANK-binding kinase 1)
- Tmem79 (transmembrane protein 79)
- Tmprss6 (transmembrane serine protease 6)
- Trp53 (transformation related protein 53)
- Trps1 (transcriptional repressor GATA binding 1)
- Twist2 (twist basic helix-loop-helix transcription factor 2)
- Zdhhc13 (zinc finger, DHHC domain containing 13)
- Zdhhc21 (zinc finger, DHHC domain containing 21)
- Zeb1 (zinc finger E-box binding homeobox 1)
